Organism: Homo sapiens
Source: GenCC gene-disease validity submissions

Genes (1):
- ALDOB (aldolase, fructose-bisphosphate B): definitive (autosomal recessive, Ambry Genetics); definitive (autosomal recessive, ClinGen) PMID:1967768 PMID:3383242; strong (autosomal recessive, Genomics England PanelApp); strong (autosomal recessive, Labcorp Genetics (formerly Invitae)) PMID:3383242 PMID:8071980; 4 more

Disease: hereditary fructose intolerance
Identifier: MONDO:0009249
